Organism: Dictyostelium discoideum
Source: Gene Ontology annotations
Aspect: biological process
Evidence codes: IBA biological aspect of ancestor; IEA electronic annotation; ISS sequence or structural similarity

Genes annotated directly (4):
- thyA (thymidylate synthase): involved in, IEA
- dtymk (dTMP kinase): acts upstream of or within, ISS | involved in, IBA; IEA
- DDB_G0293580 (dCTP deaminase): involved in, IBA
- DDB_G0268194 (dCTP deaminase): involved in, IBA

GO term: dTTP biosynthetic process
The chemical reactions and pathways resulting in the formation of dTTP, deoxyribosylthymine triphosphate.
Identifier: GO:0006235
Synonyms: dTTP anabolism; dTTP biosynthesis; dTTP formation; dTTP synthesis
Parent terms: is a deoxyribonucleoside triphosphate biosynthetic process; is a pyrimidine deoxyribonucleoside triphosphate biosynthetic process; is a pyrimidine deoxyribonucleotide biosynthetic process; is a dTTP metabolic process
